Organism: Drosophila melanogaster
Source: FlyEnrichr library WikiPathways 2018
Set type: genes taking part in a curated pathway

Genes (20):
Pli dome PGRP-LB Traf6 upd2 nec PGRP-LE GNBP1 GNBP2 grass hop SPE PGRP-LC PGRP-SC1a dl ben GNBP3 Tak1 Tl Dredd

Gene set: psh
